MP:0002652 thin myocardium
Mus musculus, Enrichr library MGI Mammalian Phenotype 2017

Set type: genes associated with a phenotype

Genes (72):
- Mapk14 (mitogen-activated protein kinase 14)
- Jarid2 (jumonji and AT-rich interaction domain containing 2)
- Kctd10 (potassium channel tetramerisation domain containing 10)
- Pak4 (p21 (RAC1) activated kinase 4)
- Ate1 (arginyltransferase 1)
- Chd7 (chromodomain helicase DNA binding protein 7)
- Senp2 (SUMO/sentrin specific peptidase 2)
- Eng (endoglin)
- Rb1cc1 (RB1-inducible coiled-coil 1)
- Rbl2 (RB transcriptional corepressor like 2)
- Ptpn11 (protein tyrosine phosphatase, non-receptor type 11)
- Prdm6 (PR domain containing 6)
- Ttn (titin)
- Tab1 (TGF-beta activated kinase 1/MAP3K7 binding protein 1)
- Ep300 (E1A binding protein p300)
- Lmna (lamin A)
- Casp8 (caspase 8)
- Gjc1 (gap junction protein, gamma 1)
- Hbegf (heparin-binding EGF-like growth factor)
- Itgav (integrin alpha V)
- Pdcd10 (programmed cell death 10)
- Hic2 (hypermethylated in cancer 2)
- Mycn (Mycn proto-oncogene, bHLH transcription factor)
- Ngf (nerve growth factor)
- Mapk7 (mitogen-activated protein kinase 7)
- Tdg (thymine DNA glycosylase)
- Lemd2 (LEM domain containing 2)
- Kras (Kras proto-oncogene, GTPase)
- Ppp2r5c (protein phosphatase 2, regulatory subunit B', gamma)
- Pdpn (podoplanin)
- Des (desmin)
- Mgrn1 (mahogunin, ring finger 1)
- Gbe1 (1,4-alpha-glucan branching enzyme 1)
- Ncoa6 (nuclear receptor coactivator 6)
- Cxadr (coxsackie virus and adenovirus receptor)
- Tgfbr3 (transforming growth factor, beta receptor III)
- Hopx (HOP homeobox)
- Ubp1 (upstream binding protein 1)
- Wnk1 (WNK lysine deficient protein kinase 1)
- Dnm1l (dynamin 1-like)
- Vcl (vinculin)
- Meox2 (mesenchyme homeobox 2)
- Utf1 (undifferentiated embryonic cell transcription factor 1)
- Hand2 (heart and neural crest derivatives expressed 2)
- Tmem100 (transmembrane protein 100)
- Ptprj (protein tyrosine phosphatase receptor type J)
- Naca (nascent polypeptide-associated complex alpha polypeptide)
- Pkd1 (polycystin 1, transient receptor potential channel interacting)
- Foxc2 (forkhead box C2)
- Mrtfb (myocardin related transcription factor B)
- Cflar (CASP8 and FADD-like apoptosis regulator)
- Shc1 (src homology 2 domain-containing transforming protein C1)
- Foxm1 (forkhead box M1)
- Srsf10 (serine and arginine-rich splicing factor 10)
- Pparg (peroxisome proliferator activated receptor gamma)
- Tcf21 (transcription factor 21)
- Tmsb4x (thymosin, beta 4, X chromosome)
- Mb (myoglobin)
- Sall4 (spalt like transcription factor 4)
- Zfpm2 (zinc finger protein, multitype 2)
- Adgrg6 (adhesion G protein-coupled receptor G6)
- Tmod1 (tropomodulin 1)
- Bcar1 (breast cancer anti-estrogen resistance 1)
- Med1 (mediator complex subunit 1)
- Fgfrl1 (fibroblast growth factor receptor-like 1)
- Grk2 (G protein-coupled receptor kinase 2)
- Fadd (Fas associated via death domain)
- Mapk1 (mitogen-activated protein kinase 1)
- Akap13 (A kinase anchor protein 13)
- Jup (junction plakoglobin)
- Ankrd17 (ankyrin repeat domain 17)
- Gata4 (GATA binding protein 4)
